Organism: Homo sapiens
Source: Enrichr library Jensen DISEASES
Set type: genes associated with a disease
Resource: http://diseases.jensenlab.org/

Genes (54):
ABCA4, AIPL1, BBS1, BBS12, BBS2, BBS4, BBS5, BBS7, CDHR1, CEP290, CERKL, CNGB3, CRB1, CRX, GNGT2, GRK1, GUCA1B, GUCA1C, GUCY2D, GUCY2F, GUF1, KCNV2, KLHL23, LCA5, LRAT,
LZTFL1, MERTK, MFRP, MISP, MKKS, OPN1LW, OPN1MW, PDE6C, PITPNM1, PITPNM3, PLLP, POC1B, PRPF8, PRPH2, RDH12, RDH5, RGS9BP, RHO, RLBP1, ROM1, RPE65, RPGR, RPGRIP1, RS1, SDR9C7,
SPATA7, TTC8, TULP1, WDPCP

Set: Cone dystrophy
